CABOZANTINIB S-MALATE
Homo sapiens, DGIdb

Targets (19):
- ABL1 (ABL proto-oncogene 1, non-receptor tyrosine kinase): CGI
- CFLAR (CASP8 and FADD like apoptosis regulator): inhibitor; ClearityFoundationClinicalTrial
- CTNNB1 (catenin beta 1): JAX-CKB
- FLT3 (fms related receptor tyrosine kinase 3): inhibitor; JAX-CKB, MyCancerGenome
- GNA11 (G protein subunit alpha 11): CIViC
- HGF (hepatocyte growth factor): CGI
- HRAS (HRas proto-oncogene, GTPase): JAX-CKB
- KDR (kinase insert domain receptor): inhibitor; ChEMBL, ClearityFoundationClinicalTrial, GuideToPharmacology, MyCancerGenome, TALC, TTD, TdgClinicalTrial
- KIT (KIT proto-oncogene, receptor tyrosine kinase): inhibitor; JAX-CKB, MyCancerGenome
- MET (MET proto-oncogene, receptor tyrosine kinase): inhibitor; CGI, CIViC, CancerCommons, ChEMBL, ClearityFoundationBiomarkers, ClearityFoundationClinicalTrial, GuideToPharmacology, MyCancerGenome, MyCancerGenomeClinicalTrial, OncoKB, TALC, TTD, TdgClinicalTrial
- NRAS (NRAS proto-oncogene, GTPase): JAX-CKB
- PBRM1 (polybromo 1): JAX-CKB
- PIK3CA (phosphatidylinositol-4,5-bisphosphate 3-kinase catalytic subunit alpha): CIViC
- RET (ret proto-oncogene): inhibitor; CGI, CIViC, FDA, GuideToPharmacology, JAX-CKB, MyCancerGenome, MyCancerGenomeClinicalTrial, OncoKB, PharmGKB, TALC
- ROS1 (ROS proto-oncogene 1, receptor tyrosine kinase): CGI, CIViC
- TEK (TEK receptor tyrosine kinase): inhibitor; ClearityFoundationClinicalTrial
- TP53 (tumor protein p53): JAX-CKB
- VHL (von Hippel-Lindau tumor suppressor): JAX-CKB
- YES1 (YES proto-oncogene 1, Src family tyrosine kinase): DTC
